GO term: ciliary transition zone
Species: Canis lupus familiaris
Database: Gene Ontology annotations
Description: A region of the cilium between the basal body and proximal segment that is characterized by Y-shaped assemblages that connect axonemal microtubules to the ciliary membrane. The ciliary transition zone appears to function as a gate that controls ciliary membrane composition and separates the cytosol from the ciliary plasm.
Identifier: GO:0035869
Synonyms: cilial transition zone; cilium transition zone
Parent terms: is a cellular anatomical structure; part of cilium
Child terms with annotated genes: photoreceptor connecting cilium (30); MKS complex (10)
Aspect: cellular component
Evidence codes: IBA biological aspect of ancestor; IEA electronic annotation

Genes annotated directly (1):
- NPHP1 (nephrocystin 1): is active in, IBA

Genes annotated directly: is active in, IBA | located in, IEA (13):
CIBAR2, TMEM17, CC2D2A, TTBK2, TMEM237, TMEM216, NPHP4, TMEM231, KIFAP3, CPLANE2, TMEM67, CCSAP, CPLANE1

Genes annotated directly: located in, IEA (28):
A0A8I3PRD2, A0A8I3PWR9, ARL13B, ARL3, BBS2, BBS4, CEP131, CEP290, CFAP36, CFAP53, CIBAR1, DYNC2LI1, EHD1, EHD3, IFT122, IFT54, INTU, MACIR, MKS1, PCM1, RPGRIP1, RPGRIP1L, SMIM27, SPATA7, TCTN1,
TMEM107, TMEM80, UNC119B

Further genes annotated to more specific terms (25):
- B9D1 (B9 domain containing 1)
- CFAP410 (cilia and flagella associated protein 410)
- FAM161A (FAM161 centrosomal protein A)
- GNAT1 (G protein subunit alpha transducin 1)
- IFT140 (intraflagellar transport 140)
- IFT20 (intraflagellar transport 20)
- IFT57 (intraflagellar transport 57)
- IQCB1 (IQ motif containing B1)
- KCTD10 (potassium channel tetramerization domain containing 10)
- LCA5 (lebercilin LCA5)
- LOC487178 (protocadherin beta-15)
- MAK (male germ cell associated kinase)
- MYO7A (myosin VIIA)
- POC5 (POC5 centriolar protein)
- RP1 (RP1 axonemal microtubule associated)
- RP1L1 (RP1 like 1)
- RPGR (retinitis pigmentosa GTPase regulator)
- SPTBN5 (spectrin beta, non-erythrocytic 5)
- TBCC (tubulin folding cofactor C)
- TOPORS (TOP1 binding arginine/serine rich protein, E3 ubiquitin ligase)
- TSGA10IP (testis specific 10 interacting protein)
- TTC8 (tetratricopeptide repeat domain 8)
- USH1G (USH1 protein network component sans)
- WDR19 (WD repeat domain 19)
- WHRN (whirlin)
